# flufenamic acid BOSS

Organism: Homo sapiens
Source: Enrichr library DSigDB
Set type: genes related to a drug: targets, kinase assay hits, perturbation signatures and literature links
Resource: http://tanlab.ucdenver.edu/DSigDB/DSigDBv1.0/

Genes (23):
- ABCB1 (ATP binding cassette subfamily B member 1)
- ABCB6 (ATP binding cassette subfamily B member 6 (LAN blood group))
- AR (androgen receptor)
- ATP8A2 (ATPase phospholipid transporting 8A2)
- CYP1A2 (cytochrome P450 family 1 subfamily A member 2)
- GJA1 (gap junction protein alpha 1)
- HIF1A (hypoxia inducible factor 1 subunit alpha)
- HPGD (15-hydroxyprostaglandin dehydrogenase)
- HSD17B1 (hydroxysteroid 17-beta dehydrogenase 1)
- NFE2L2 (NFE2 like bZIP transcription factor 2)
- NR3C1 (nuclear receptor subfamily 3 group C member 1)
- PANX1 (pannexin 1)
- PPARG (peroxisome proliferator activated receptor gamma)
- PRDX2 (peroxiredoxin 2)
- SCN5A (sodium voltage-gated channel alpha subunit 5)
- SLC25A20 (solute carrier family 25 member 20)
- TDP1 (tyrosyl-DNA phosphodiesterase 1)
- TRPC4 (transient receptor potential cation channel subfamily C member 4)
- TRPC5 (transient receptor potential cation channel subfamily C member 5)
- TRPC6 (transient receptor potential cation channel subfamily C member 6)
- TRPM2 (transient receptor potential cation channel subfamily M member 2)
- TYRP1 (tyrosinase related protein 1)
- VCP (valosin containing protein)
